# HES3 (hes family bHLH transcription factor 3)

Organism: Homo sapiens
Source: ChEA3 tissue library, circulatory
Content: genes co-expressed with the factor in samples of this tissue

Co-expressed genes (300):
CTB-31C7.3, AP003385.2, RP5-930J4.5, EXOGP1, RP5-1116H23.1, OR7E23P, RP11-170N16.1, RP11-44N21.2, TRBV5-4, RP11-15H20.2, GAGE12E, AC006960.5, GSC2, AC005077.5, FRG2JP, HTR3C, KRT8P2, TBC1D3H, RP11-1212A22.8, CCER2, CYP4F33P, RP11-145A3.4, TUBB4BP3, CTD-2160D9.1, GGTLC3,
APOOP1, CLC, DBIP2, KRT6C, AC016831.3, H4C10P, GREP1, TAS2R2, E2F6P3, AC092159.1, TRIML1, TUBB8B, VPS25P1, AC254788.1, RP11-544M22.3, BTBD17, RARRES2P6, ASB12, CD164L2, AC019206.1, KRTAP2-4, RP1-34B20.4, RP11-466C23.5, RP11-96L14.8, TMEM278,
HIGD1AP8, RP11-62C3.8, SMPD4P2, RP11-468E2.6, RP1-63P18.2, CD177P1, RP13-52K8.1, CATSPERQ, RP11-583F2.6, TEX13D, RP11-146E13.5, H2BC16P, KHDC1L, RP3-461F17.1, RP11-144G6.13, GNG13, KRT83, OVOL2, ALPG, OR2AT1P, ACY3, RP11-1281K21.3, RP11-149F8.3, KRT223P, AVPR1B,
ZBED2, FAM90A17, OR2A4, CLPSL2, AP000647.3, RP13-644M16.1, RP11-551L14.8, KRT32, LRTM2, SPATA8, RP11-98D18.7, SEPTIN14P12, FOXD4L1, UCN2, FAM25A, CYP4F29P, RP13-685P2.7, KRT16, SP5, RP11-811I15.1, RP1-186E20.1, MT1DP, AKR7A3, BNIP3P15, RP11-431K24.2,
DGAT2L7P, MT1JP, SYT8, FIMP1, RPRML, XXBAC-B476C20.10, THAP5P1, RP4-800M22.1, TBC1D3G, AC007326.12, CFAP144, FAM156B, BEGAIN, RP4-714D9.4, TUBB8P11, UBL4B, AL450992.6, MATN4, TRBV20OR9-2, RP1-228P16.1, RP11-807H22.5, RNF183, S100A2, AC090945.1, RP11-40F6.1,
ALG1L1P, RP11-375N9.2, KRT18P4, CTB-60B18.6, CFAP73, AP1M2, RP13-766D20.1, ABCG8, UGT2B7, RP11-885L14.1, GRIN2C, KRT18P15, CDC42BPG, LA16C-306E5.2, FBXO2, PKP3, FAM43B, TTC23L, DGAT2L6, SLC26A10P, LARGE2, CATSPERZ, C19orf33, ADGRB1, RP5-1073F15.1,
OTX1, ENTPD2, DQX1, MNX1, SSTR5, TINAG, TMEM52, AC007325.4, IL37, WFDC2, TERT, RASGEF1C, RECQL4, RHOXF1P3, POU5F1, RP11-392E22.9, MVD, RP11-402G3.5, SPEM2, DND1, RP11-109N23.6, PDZK1IP1, SPEF1, H2AB3, RP11-501C14.7,
HOXC13, CD70, CTD-2545M3.6, LRP5L, CTD-2124B8.2, RP11-788A1.1, DRC10, KCNK7, CAPSL, NIFKP6, CSPG5, MAGEC3, MAPK8IP2, SNRPEP4, GPRC5D, RP11-472B18.1, KRT18P45, RP1-125I3.4, NBEAP3, CTC-436P18.5, HORMAD2, ZBED10P, RBM11, RP5-1136G2.1, PRTN3,
ADM5, LY6K, LSR, ARHGEF16, NUDT1, C1QL4, VSTM1, E2F1, TRAIP, DDX11, CNFN, MANEAL, TP73, INHBC, NOTUM, RP11-565J7.1, EGR4, LBX1, DLX4, KRT8, PAQR6, TMEM89, DNAI1, UBE2S, SERPINA2,
SNAP23P1, SMIM45, FAHD2B, CTC-448F2.6, KRTDAP, SLC48A1, ATAD3B, PDF, PQBP1, PPIAP30, PKMYT1, USP43, WDR62, MYBL2, SNX18P23, STRA13, E2F2, KCNH8, SEPHS1P6, HMSD, AC068724.1, CLDN9, LRRN4, KREMEN2, SYP,
UBE2FP1, NCAPH2, IGFL1P1, RPS6KA1, CDCA5, CCNO, RPL39P34, DMKN, RP1-149A16.16, ENO1, DDX27, AC011999.1, KISS1R, ACTL7B, CTD-2144E22.11, PERM1, CTC-559E9.13, HENMT1, FBXL16, NMD3P1, LHX3, SPATA33, RNASE13, TRIM7, SYNGR3,
FAM241B, TRAPPC2L, BRD9, AUNIP, KIRREL2, CYC1, LL0XNC01-39B3.1, TUBB8P7, GSS, ABCC6P2, CDK5RAP1, ACTR5, IGLVIVOR22-2, CLCP2, CDT1, MT1F, MAD2L2, RBFA, NEUROG2, MT1E, EIF4A1P1, CITED4, AP000721.4, HUS1B, AC007387.2
